histone H4 reader activity
Sus scrofa, Gene Ontology annotations

A histone reader that specifically binds either to an unmodified histone H4 or a form modified by a post-translational modification on a specific residue. The most common PTMs on histones are methylation, acetylation and phosphorylation.

Identifier: GO:0140008
Parent terms: is a histone reader activity
Child terms with annotated genes: histone H4K20me2 reader activity (5); histone H4K12ac reader activity (2); histone H4K5ac reader activity (2); histone H4K16ac reader activity (2); histone H4K8ac reader activity (1); histone H4K20me1 reader activity (3); histone H4K20me3 reader activity (1)
Aspect: molecular function
Evidence codes: IBA biological aspect of ancestor; IEA electronic annotation

Genes annotated directly (4):
- BRD4 (bromodomain containing 4): enables, IEA
- BRDT (bromodomain testis associated): enables, IEA
- TDRD3 (tudor domain containing 3): enables, IBA; IEA
- THAP7 (THAP domain containing 7): enables, IEA

Further genes annotated to more specific terms (9):
- BRD2 (bromodomain containing 2)
- PWP1 (PWP1 homolog, endonuclein)
- DPF2 (double PHD fingers 2)
- NCAPG2 (non-SMC condensin II complex subunit G2)
- TP53BP1 (tumor protein p53 binding protein 1)
- KDM4A (lysine demethylase 4A)
- TTLL12 (tubulin tyrosine ligase like 12)
- L3MBTL2 (L3MBTL histone methyl-lysine binding protein 2)
- MBTD1 (mbt domain containing 1)
